Nkx3-1
Mus musculus, miEAA, TransmiR Transcription factors precursor

microRNAs (31):
- mmu-mir-101c
- mmu-mir-12182
- mmu-mir-12184
- mmu-mir-12199
- mmu-mir-153
- mmu-mir-190b
- mmu-mir-1929
- mmu-mir-1948
- mmu-mir-21a
- mmu-mir-29b-2
- mmu-mir-29c
- mmu-mir-3091
- mmu-mir-3569
- mmu-mir-3965
- mmu-mir-5104b
- mmu-mir-5133
- mmu-mir-5710
- mmu-mir-6349
- mmu-mir-6367
- mmu-mir-6387
- mmu-mir-6391
- mmu-mir-6417
- mmu-mir-6539
- mmu-mir-6715
- mmu-mir-6919
- mmu-mir-6999
- mmu-mir-719
- mmu-mir-7212
- mmu-mir-7662
- mmu-mir-8108
- mmu-mir-872
